Organism: Homo sapiens
Source: ChEA3 tissue library, breast
Content: genes co-expressed with the factor in samples of this tissue

Co-expressed genes (300):
RP11-401E5.2, INSRR, PM20D1, RP11-747I9.1, RP11-368M16.10, RP11-548K12.1, C10orf71, SYT2, PRKACG, SACK1C, RP11-548H18.2, HNRNPCP7, CTD-2613O8.1, OR8C1P, RP11-409K15.1, RP11-249L12.1, CACNA1I, FAM27E3, NRXN1, CALN1, DMBT1L1, SIGLEC17P, TRPM3, CFAP65, RNF157,
CH507-210P18.3, RTL1, RP13-130D24.1, RP11-65N13.6, OR2S2, HMX3, EPHA8, PGAM1P5, HSPD1P14, RCVRN, ADRA1A, RP1-127L4.10, AP1B1P1, FAM186B, RP11-125H8.1, OR4D1, CCDC60, CTD-2620I22.2, RP11-40H19.1, PIGPP2, DNAJC19P9, RP11-548K12.12, DUSP26, LHX5, OR2M7,
AMELY, CTD-2533K21.3, OR9M1P, RPA2P2, ELOA3BP, RPS15AP7, SIGLEC7, IGLV8OR8-1, MIPEPP2, OR5D3, MTND6P1, SLCO3A1, AC008173.1, VSX2, DUX4L4, OR2AT2P, RP11-703P11.1, UBQLN3, RP11-235D19.4, MTCO2P6, PRSS58, RP11-468N14.6, OR7G15P, RP11-432M8.1, OR52H2P,
OR4C50P, OR4S2, OR10J1, OR13C7, OR10AB1P, GAPDHP34, EEF1A1P42, CIMIP7, ATG3P1, OR4C2P, MIX23P2, RP11-147B8.1, C11orf42, RP11-30P21.2, PABPC1L2A, USF2, FDPSP6, OR4D2, OR7G3, TSKS, OR2AM1P, TPM3P3, RP11-632K21.3, KCNJ18, GPR6,
MT1JP, CCDC70, RP1-142F18.2, RP11-611O2.2, RP11-308N19.5, PITPNM2, OR1L6, RP11-548K12.13, RHOH, SOX30, RBM17P3, OR4C6, C16orf90, RP11-558F24.2, RPS23P1, OR8T1P, OR52Z1, PTTG2, OR11H4, SHD, ATXN7L2, OR7E148P, FSHB, HK2P1, BMS1P21,
RP11-494M8.1, OR2T34, OR10J3, ABHD17AP4, C10orf143, SGSM1, OR10J8P, AP004289.2, OR52N4, OR2F1, RBM22P12, OR3A1, LCE1D, OR7C2, BTF3P11, EEF1A1P32, COX6CP2, CCL15, RP11-456N14.6, DLG4, OR4D7P, KCTD8, GJA8, GPR45, RP11-384B12.2,
OR1J1, RBMXP4, ENO4, RP11-265B8.5, PIGL, AC108938.5, AC006026.9, RP11-560I19.2, RP11-735A19.2, RP11-6L6.2, NTRK3, TRIM73, CACYBPP1, TAAR8, GGT7, EEF1A1P33, NAB2, HROB, FMO6P, RABEPKP1, SLC10A4, POU4F2, CAMKV, OR2D2, PDE11A,
OR7A3P, CYP26A1, IFITM5, C22orf31, FOXB2, LRFN1, RP3-393P12.1, RP11-452K12.6, CTNND2, AC018738.2, KDM4E, RP11-718B12.1, KCNG2, NYAP1, NPM1P10, SLC16A6P1, NDUFS8, MRPS11P1, RP11-178D12.2, MAP2K4P1, CNGA2, BRD7P2, RPL7P34, GOLGA8T, CTD-2290P7.1,
CTD-2270N23.1, ZNF736P9Y, LGI1, BHLHE22, SHISAL2A, GTF3AP1, HNRNPCP3, ASIC5, PGAM2, OR52E8, SIRPAP1, IGLON5, NR2E1, RP11-52B19.10, RP11-306K13.1, CTD-2054N24.1, SERTM1, KLF7, KLF7P1, GRIK4, GSX1, RPSAP44, SPRR2B, ARMH4, ZNF44,
NDFIP1P1, RP11-244K5.6, ST13P4, AC115115.4, CHRNA7, SSX2B, OR52K3P, OR52U1P, SCB-64M4.1, RP11-69L16.5, SAP18P2, TGFB1, NPM1P17, RP11-173G21.1, GOLGA2P11, SSU72L6, TTC9B, ARMC12, AC092573.2, KCNMB2, VEZF1P1, TRGV5, TRAV13-2, RP11-358N4.3, OR10J2P,
RP11-21I4.2, PAPPA2, R3HDM2P2, FEV, RIMS1, RP11-381O7.3, RBMXP1, RPL23AP35, C1QL4, TULP1, CACNA1B, NLRP11, SIGLEC10, MAS1, NAP1L5, SPATC1, AC005176.2, FEZF1, ACOD1, SCN7A, PKDREJ, PPP1R1C, OR51D1, KLF2P4, GRIN2A,
RP11-730A19.5, OR2AT1P, FAM131A, RRP12, RP11-341A11.3, ASB18, PRCD, CRYBA1, KCNQ4, ZNF442, HECW1, GALNT8, ZNF101, ULBP3, MTCO1P31, CYTH4, DGKB, IGLVVI-22-1, PPEF1, EIF3EP2, RP11-973N13.2, DUSP10, NOS1, AC105443.2, MTCO1P6

Transcription factor: FOXI2 (forkhead box I2)
